# peptide lactyltransferase (CoA-dependent) activity

Organism: Homo sapiens
Source: Gene Ontology annotations
Aspect: molecular function
Evidence codes: EXP inferred from experiment; IDA direct assay; IEA electronic annotation

Catalysis of the reaction: (L-lysyl-[protein] + lactoyl-CoA = CoA + H+ + N(6)-lactoyl-L-lysyl-[protein].

Genes annotated directly (4):
- EP300 (EP300 lysine acetyltransferase): enables, EXP PMID:31645732; IEA
- KAT2A (lysine acetyltransferase 2A): enables, IEA
- KAT5 (lysine acetyltransferase 5): enables, IDA (has input NBN; part of positive regulation of double-strand break repair via homologous recombination) PMID:38961290; IEA
- CREBBP (CREB binding lysine acetyltransferase): enables, IDA (has input MRE11; part of DNA damage response) PMID:38128537; IEA

Identifier: GO:0120300
Parent terms: is a acyltransferase activity, transferring groups other than amino-acyl groups
Child terms with annotated genes: histone lactyltransferase (CoA-dependent) activity (1)
